Voltage-gated potassium channel Kv3.2 (KCNC2)
Therapeutic Target Database, literature-reported target

Gene: KCNC2
Synonyms: Shaw-like potassium channel; Potassium voltage-gated channel subfamily C member 2
Class: Voltage-gated ion channel
Function: Voltage-gated potassium channel that mediates transmembrane potassium transport in excitable membranes, primarily in the brain. Contributes to the regulation of the fast action potential repolarization and in sustained high-frequency firing in neurons of the central nervous system. Homotetramer channels mediate delayed-rectifier voltage-dependent potassium currents that activate rapidly at high-threshold voltages and inactivate slowly. Forms tetrameric channels through which potassium ions pass in accordance with their electrochemical gradient. The channel alternates between opened and closed conformations in response to the voltage difference across the membrane. Can form functional homotetrameric and heterotetrameric channels that contain variable proportions of KCNC1, and possibly other family members as well; channel properties depend on the type of alpha subunits that are part of the channel. Channel properties may be modulated either by the association with ancillary subunits, such as KCNE1, KCNE2 or KCNE3 or indirectly by nitric oxide (NO) through a cGMP- and PKG-mediated signaling cascade, slowing channel activation and deactivation of delayed rectifier potassium channels (By similarity). Contributes to fire sustained trains of very brief action potentials at high frequency in retinal ganglion cells, thalamocortical and suprachiasmatic nucleus (SCN) neurons and in hippocampal and neocortical interneurons. Sustained maximal action potential firing frequency in inhibitory hippocampal interneurons is negatively modulated by histamine H2 receptor activation in a cAMP- and protein kinase (PKA) phosphorylation-dependent manner. Plays a role in maintaining the fidelity of synaptic transmission in neocortical GABAergic interneurons by generating action potential (AP) repolarization at nerve terminals, thus reducing spike-evoked calcium influx and GABA neurotransmitter release. Required for long-range synchronization of gamma oscillations over distance in the neocortex. Contributes to the modulation of the circadian rhythm of spontaneous action potential firing in suprachiasmatic nucleus (SCN) neurons in a light-dependent manner (By similarity).

Drugs by highest clinical status
Investigative: [14C]TEA (blocker (channel blocker))
